D-glucuronate degradation
Homo sapiens, HumanCyc, ConsensusPathDB

Genes (2):
- DCXR (dicarbonyl and L-xylulose reductase)
- CRYL1 (crystallin lambda 1)
